IGFBP4
Homo sapiens, miEAA, miRTarBase mature

microRNAs (54):
- hsa-miR-499b-3p
- hsa-miR-6133
- hsa-miR-6130
- hsa-miR-4476
- hsa-miR-4447
- hsa-miR-6742-5p
- hsa-miR-6876-5p
- hsa-miR-6796-5p
- hsa-miR-7110-5p
- hsa-miR-6129
- hsa-miR-6127
- hsa-miR-4510
- hsa-miR-6811-5p
- hsa-miR-6760-5p
- hsa-miR-149-3p
- hsa-miR-335-5p
- hsa-miR-9500
- hsa-miR-4739
- hsa-miR-3150a-3p
- hsa-miR-3165
- hsa-miR-6763-5p
- hsa-miR-3151-5p
- hsa-miR-4472
- hsa-miR-6836-5p
- hsa-miR-6722-3p
- hsa-miR-1915-3p
- hsa-miR-3175
- hsa-miR-138-1-3p
- hsa-miR-6764-5p
- hsa-miR-6799-5p
- hsa-miR-4728-5p
- hsa-miR-491-5p
- hsa-miR-6851-5p
- hsa-miR-124-3p
- hsa-miR-6077
- hsa-miR-1343-5p
- hsa-miR-1909-3p
- hsa-miR-6511b-5p
- hsa-miR-6825-5p
- hsa-miR-6132
- hsa-miR-1249-5p
- hsa-miR-5690
- hsa-miR-8056
- hsa-miR-26b-5p
- hsa-miR-6797-5p
- hsa-miR-6883-5p
- hsa-miR-3162-5p
- hsa-miR-1321
- hsa-miR-6785-5p
- hsa-miR-4756-5p
- hsa-miR-939-5p
- hsa-miR-7-5p
- hsa-miR-3689d
- hsa-miR-499a-3p
